Organism: Homo sapiens
Source: Enrichr library ARCHS4 IDG Coexp
Set type: genes whose expression correlates most with the named gene across public RNA-seq samples
Resource: http://amp.pharm.mssm.edu/archs4

Genes (299):
ADAM11, ADCY1, ADGRB2, ADGRL1, ADORA1, AGAP2, AK5, AL049829.1, AL672296.1, ANKRD24, ANKRD65, APBA1, APBB1, APLP1, ARHGDIG, ARHGEF4, ARNT2, ASPHD1, ASPNAT, ATP1A3, ATP2B2, ATP2B3, ATP6V0A1, ATP9A, B3GAT1,
BEX1, BRINP1, BRSK1, BRSK2, BSN, C11orf87, CA11, CABP1, CACNG3, CADM3, CADPS2, CALM1, CALM3, CALY, CAMK2A, CAMK2B, CAMK2N1, CAMK2N2, CAMKK1, CASKIN1, CCK, CDK5R1, CDK5R2, CELF3, CEND1,
CHD5, CHN1, CHRM1, CHST1, CIAO2AP2, CKMT1B, CLCN4, CLIP3, CLSTN1, CLSTN3, CLTCL1, CNTN1, CPE, CPLX1, CPLX2, CRYZL1, CTNND2, DDN, DIRAS1, DIRAS2, DLG2, DLG4, DLGAP1, DLGAP3, DNAJC6,
DNM1, DOC2A, DOCK3, DPP6, DUSP8, DYNC1I1, EPB41L1, FAIM2, FAM131A, FAM131B, FAM163B, FBXO41, FRRS1L, GABBR1, GABBR2, GABRA5, GABRD, GALNT17, GDI1, GNAO1, GNG3, GPR162, GRIA2, GRIN1, GRIN2A,
GUSBP6, HAPLN4, HCN2, HPCA, HPCAL4, HS6ST3, HSPA12A, IDS, INSYN1, INTS2, IQSEC3, JAKMIP1, JPH3, JPH4, KCNA2, KCNC2, KCNH3, KCNJ4, KCNJ9, KCNQ2, KCNS1, KCNT1, KCTD1, KIAA0513, KIF1A,
KIF3C, KIF5A, KNDC1, LGI3, LHFPL4, LMTK3, LONRF2, LRTM2, LY6H, LYNX1, MAN1C1, MAP1A, MAPK10, MAPK8IP1, MAPK8IP2, MAPRE3, MAPT, MCF2L, MGAT4C, MGAT5B, MPPED1, MSANTD4, MTND2P29, NAPB, NBEAP3,
NCDN, NCMAP, NCS1, NDRG4, NEURL1, NFASC, NGEF, NMNAT2, NPFFR2, NPTXR, NRGN, NRXN2, NRXN3, NSG2, NTM, NYAP1, OLFM1, OPCML, PACSIN1, PALM, PCDH10, PCDHGC5, PCLO, PCSK1N, PDE2A,
PDZD4, PGBD5, PHF24, PHYHIP, PITPNM3, PLCXD3, PNMA2, PNMA3, PNMA8B, PON3, PPP2R2B, PPP2R2C, PPY, PPY2P, PRKAA1, PRKAR1B, PRKCZ, PRRT2, PSD, PTPN5, PTPRN, PTPRN2, QDPR, RAB11FIP4, RAB3A,
RAB6B, RABGAP1L, RAP1GAP, RAPGEF4, RASGRF1, RBFOX1, RBFOX2, RBFOX3, RBM11, RCAN2, REEP5, RESP18, RIMS3, RIMS4, RP11-343C2.7, RP11-841C19.1, RP4-785G19.2, RP5-1187M17.10, RPH3A, RTN1, RTN3, RUFY3, RUNDC1, RUNDC3A, SCAMP5,
SCG2, SCN2B, SCN3B, SEPTIN3, SEPTIN5, SERPINI1, SEZ6L2, SH3GL2, SHC3, SLC12A5, SLC17A7, SLC22A17, SLC25A23, SLC5A8, SLC6A17, SLC6A7, SLC8A2, SLIT1, SMIM10L2A, SNAP25, SNAP91, SNCB, SNPH, SNRPEP10, SOHLH1,
SPRYD3, SPTBN4, SRCIN1, SRRM3, ST8SIA3, STMN3, STMN4, STX1A, STX1B, STXBP1, SULT4A1, SV2A, SV2B, SVOP, SYN1, SYN2, SYNGR1, SYNGR3, SYP, SYT1, SYT11, SYT13, SYT7, TCEAL2, TCEAL6,
THRA, TMEM130, TMEM151A, TMEM151B, TMEM178B, TMEM59L, TMEM63C, TMOD2, TPPP, TSNAX, TSPAN7, TTBK1, TTC9B, TUBB2A, TUBB4A, UNC13A, UNC5A, VAMP2, VSNL1, VWA5B2, VXN, YWHAH, ZNF16, ZNF396

Set: PAK6 IDG kinase ARCHS4 coexpression
